GO term: myosin heavy chain binding
Species: Aspergillus nidulans FGSC A4
Database: Gene Ontology annotations
Description: Binding to a heavy chain of a myosin complex.
Identifier: GO:0032036
Parent terms: is a myosin binding
Aspect: molecular function
Evidence codes: IBA biological aspect of ancestor

Genes annotated directly (1):
- ANIA_00267 (putative calmodulin): enables, IBA
